Organism: Homo sapiens
Source: Harmonizome dataset HMDB Metabolites of Enzymes
Set type: metabolite
Association: protein-metabolite associations by manual literature curation
Measurement: association by literature curation

Genes (34):
- APOB (apolipoprotein B)
- LIPC (lipase C, hepatic type)
- MOGAT3 (monoacylglycerol O-acyltransferase 3)
- CETP (cholesteryl ester transfer protein)
- MGLL (monoglyceride lipase)
- APOA4 (apolipoprotein A4)
- MOGAT2 (monoacylglycerol O-acyltransferase 2)
- CEL (carboxyl ester lipase)
- APOE (apolipoprotein E)
- PLB1 (phospholipase B1)
- CPT1B (carnitine palmitoyltransferase 1B)
- CES1 (carboxylesterase 1)
- PNPLA3 (patatin like domain 3, 1-acylglycerol-3-phosphate O-acyltransferase)
- APOA1 (apolipoprotein A1)
- CPT2 (carnitine palmitoyltransferase 2)
- APOC3 (apolipoprotein C3)
- PNLIPRP2 (pancreatic lipase related protein 2 (gene/pseudogene))
- PNPLA4 (patatin like domain 4, phospholipase and triacylglycerol lipase)
- PNLIP (pancreatic lipase)
- LIPF (lipase F, gastric type)
- LPL (lipoprotein lipase)
- P4HB (prolyl 4-hydroxylase subunit beta)
- MOGAT1 (monoacylglycerol O-acyltransferase 1)
- LIPE (lipase E, hormone sensitive type)
- CPT1A (carnitine palmitoyltransferase 1A)
- LIPG (lipase G, endothelial type)
- MTTP (microsomal triglyceride transfer protein)
- SLC27A1 (solute carrier family 27 member 1)
- CD36 (CD36 molecule (CD36 blood group))
- LIPA (lipase A, lysosomal acid type)
- PNLIPRP1 (pancreatic lipase related protein 1)
- DGAT1 (diacylglycerol O-acyltransferase 1)
- DGAT2 (diacylglycerol O-acyltransferase 2)
- APOA5 (apolipoprotein A5)

Gene list: TG(20:3n6/14:1(9Z)/22:5(4Z,7Z,10Z,13Z,16Z))
Link: http://www.hmdb.ca/metabolites/HMDB53741
